Organism: Drosophila melanogaster
Source: Gene Ontology annotations
Aspect: molecular function
Evidence codes: IBA biological aspect of ancestor; IEA electronic annotation; ISS sequence or structural similarity; NAS non-traceable author statement

Genes annotated directly (3):
- CG7024 (uncharacterized protein): enables, IEA; IBA
- Pdha: contributes to, ISS | enables, IEA; IBA
- Pdhb: contributes to, ISS | enables, IEA; IBA

Complexes and other annotated entities (2):
- Mitochondrial pyruvate dehydrogenase complex, Pdha2 variant: enables, NAS PMID:38741935
- Mitochondrial pyruvate dehydrogenase complex, Pdha1 variant: enables, NAS PMID:38741935

GO term: pyruvate dehydrogenase (acetyl-transferring) activity
Catalysis of the reaction: N(6)-[(R)-lipoyl]-L-lysyl-[protein] + pyruvate + H+ = N(6)-[(R)-S(8)-acetyldihydrolipoyl]-L-lysyl-[protein] + CO2.
Identifier: GO:0004739
Synonyms: pyruvate dehydrogenase (lipoamide) activity
Parent terms: is a oxidoreductase activity, acting on the aldehyde or oxo group of donors, disulfide as acceptor
